regulation of microtubule nucleation
Bos taurus, Gene Ontology annotations

Any process that modulates the rate, frequency or extent of microtubule nucleation. Microtubule nucleation is the 'de novo' formation of a microtubule, in which tubulin heterodimers form metastable oligomeric aggregates, some of which go on to support formation of a complete microtubule. Microtubule nucleation usually occurs from a specific site within a cell.

Identifier: GO:0010968
Parent terms: is a regulation of microtubule polymerization
Regulates: regulates microtubule nucleation
Child terms with annotated genes: positive regulation of microtubule nucleation (4)
Aspect: biological process
Evidence codes: IEA electronic annotation

Genes annotated directly (1):
- EML2 (EMAP like 2): involved in, IEA

Further genes annotated to more specific terms (4):
PAK1 CKAP5 HSPA1A GIT1
